Gene set: synapse assembly
Species: Danio rerio
Database: FishEnrichr library Phenotype GeneRIF
Set type: genes linked to the term through PubMed papers that mention both

Genes (11):
col4a5 ctbp1 cplx2a ctbp2l slit1a 192346 actl6a clrn1 nos1 get1 LOC100149700
